Gene set: regulation of synapse organization (GO:0050807)
Species: Drosophila melanogaster
Database: FlyEnrichr library GO Biological Process GeneRIF Predicted zscore
Set type: genes predicted for the term from their co-expression with genes already linked to it

Genes (68):
- shi (shibire)
- side (sidestep)
- Actbeta (Activin-beta)
- robo1 (roundabout 1)
- Fak (Focal adhesion kinase)
- aPKC (atypical protein kinase C)
- jeb (jelly belly)
- 2mit (2mit)
- spen (split ends)
- Hs3st-A (Heparan sulfate 3-O sulfotransferase-A)
- Schip1 (Schwannomin interacting protein 1)
- rut (rutabaga)
- dlg1 (discs large 1)
- bchs (blue cheese)
- Octalpha2R (alpha2-adrenergic-like octopamine receptor)
- Hipk (Homeodomain interacting protein kinase)
- DIP2 (DISCO Interacting Protein 2)
- unc-104 (uncoordinated-104)
- unc-5 (unc-5)
- Eip75B (Ecdysone-induced protein 75B)
- wdb (widerborst)
- Patronin (patronin)
- Nf1 (Neurofibromin 1)
- brp (bruchpilot)
- fru (fruitless)
- Dscam1 (Down syndrome cell adhesion molecule 1)
- Cap-H2 (Chromosome associated protein H2)
- unc-13 (unc-13)
- Dap160 (Dynamin associated protein 160)
- TBPH (TAR DNA-binding protein-43 homolog)
- Sema1a (Semaphorin 1a)
- Synj (Synaptojanin)
- Alk (Anaplastic lymphoma kinase)
- mei-P26 (meiotic P26)
- Nlg2 (Neuroligin 2)
- Mkp3 (Mitogen-activated protein kinase phosphatase 3)
- CadN (Cadherin-N)
- Sik2 (Salt-inducible kinase 2)
- mle (maleless)
- Rab3 (Rab3)
- Galphao (G protein alpha subunit o)
- chinmo (Chronologically inappropriate morphogenesis)
- msl-2 (male-specific lethal 2)
- Tob (Transducer of ERBB2)
- fred (friend of echinoid)
- ctp (cut up)
- Gfrl (Glial cell line-derived neurotrophic family receptor-like)
- elav (embryonic lethal abnormal vision)
- ths (thisbe)
- Deaf1 (Deformed epidermal autoregulatory factor-1)
- Dark (Death-associated APAF1-related killer)
- Rbfox1 (RNA-binding Fox protein 1)
- S6kII (Ribosomal protein S6 kinase II)
- Pka-C1 (Protein kinase, cAMP-dependent, catalytic subunit 1)
- bun (bunched)
- shep (alan shepard)
- Vha100-1 (Vacuolar H[+] ATPase 100kD subunit 1)
- C3G (C3G guanyl-nucleotide exchange factor)
- RhoGEF3 (Rho guanine nucleotide exchange factor 3)
- RabX4 (RabX4)
- 5-HT2B (5-hydroxytryptamine (serotonin) receptor 2B)
- Lar (Leukocyte-antigen-related-like)
- Nlg3 (Neuroligin 3)
- AGO1 (Argonaute-1)
- CASK (CASK)
- pigs (pickled eggs)
- dock (dreadlocks)
- Nrx-1 (Neurexin 1)
